GO term: oogenesis
Species: Caenorhabditis elegans
Database: Gene Ontology annotations
Description: The complete process of formation and maturation of an ovum or female gamete from a primordial female germ cell. Examples of this process are found in Mus musculus and Drosophila melanogaster.
Identifier: GO:0048477
Synonyms: ovum development
Parent terms: is a germ cell development; is a female gamete generation
Child terms with annotated genes: oocyte differentiation (89); eggshell formation (20)
Aspect: biological process
Evidence codes: IBA biological aspect of ancestor; IEA electronic annotation; IGI genetic interaction; IMP mutant phenotype

Genes annotated directly (23):
- ani-2 (Anillin-like protein 2): involved in, IMP PMID:15930113
- asfl-1 (putative histone chaperone asf-1-like protein): involved in, IMP PMID:19233156
- ccf-1 (CCR4-NOT transcription complex subunit 7): involved in, IMP PMID:23843623
- cir-1 (CBF1-interacting co-repressor CIR N-terminal domain-containing protein): involved in, IMP PMID:20478293
- csn-5 (COP9 signalosome complex subunit 5): involved in, IMP PMID:12435362
- dss-1 (putative 26S proteasome complex subunit dss-1): involved in, IMP PMID:18471277
- ego-1 (RNA-directed RNA polymerase): involved in, IMP PMID:10704412
- ima-3 (Importin subunit alpha-3): involved in, IMP PMID:11311162
- let-60 (Ras protein let-60): involved in, IGI with ptp-2 PMID:9472025
- let-711 (CCR4-NOT transcription complex subunit let-711): involved in, IMP PMID:23843623
- nos-1 (Nanos-type domain-containing protein): involved in, IBA
- nos-2 (Nanos-type domain-containing protein): involved in, IGI with nos-2, nos-3 PMID:10508609; IBA
- npp-1 (Nucleoporin Nup54 alpha-helical domain-containing protein): involved in, IMP PMID:16325795
- pgl-1 (Guanyl-specific ribonuclease pgl-1): involved in, IMP PMID:9741628
- phb-1 (Mitochondrial prohibitin complex protein 1): involved in, IMP PMID:12794069; IEA
- phb-2 (Mitochondrial prohibitin complex protein 2): involved in, IMP PMID:12794069; IEA
- ptp-2 (Tyrosine-protein phosphatase non-receptor type ptp-2): involved in, IMP PMID:9472025
- ran-1 (GTP-binding nuclear protein ran-1): involved in, IMP PMID:12475958
- riok-1 (Serine/threonine-protein kinase RIO1): involved in, IMP PMID:25688864
- spas-1 (Spastin homolog): involved in, IMP PMID:17531954
- spe-39 (Spermatogenesis-defective protein 39): involved in, IMP PMID:14504223
- uba-1 (E1 ubiquitin-activating enzyme): involved in, IMP PMID:18636104
- wee-1.3 (Membrane-associated tyrosine- and threonine-specific cdc2-inhibitory kinase wee-1.3): involved in, IMP PMID:16421191

Further genes annotated to more specific terms (103):
egg-3 msp-57 cyb-3 meg-2 atx-2 acy-4 sep-1 msp-78 lag-1 rab-7 pptr-1 ceh-18 emb-8 mep-1 csr-1 spe-11 elpc-3 meg-4 egg-4 msp-3 cpg-2 oma-1 gsa-1 msp-31 msp-40
msp-50 msp-152 cyb-1 aph-1 tut-1 drh-3 kgb-1 mpk-1 msp-59 msp-51 Y59H11AM.1 meg-3 sec-61.G arf-1 meg-1 msp-36 atz-1 msp-38 mbk-2 elpc-1 chs-1 msp-76 cyp-31A2 msp-64 msp-142
elli-1 msp-10 msp-45 cyb-2.1 Y59E9AR.1 emb-27 ekl-1 rme-2 copz-1 oma-2 prg-1 msp-53 fbf-1 R02F2.4 msp-65 Y59E9AR.7 msp-79 rab-11.1 glp-1 sir-2.4 msp-32 msp-19 C39D10.7 itr-1 egg-1
cyb-2.2 ule-1 lip-1 mek-1 msp-113 pptr-2 egg-2 cdk-1 msp-56 inx-22 tag-250 npp-10 cpg-1 msp-49 gna-2 ife-1 inx-14 cbd-1 msp-55 vab-1 copb-2 msp-33 msp-81 msp-63 cyp-31A3
msp-77 rnp-1 egg-5
